Organism: Mus musculus
Source: Gene Ontology annotations
Aspect: biological process
Evidence codes: IMP mutant phenotype

Genes annotated directly (1):
- Epx: acts upstream of or within, IMP (results in movement of eosinophil) PMID:16926417

Further genes annotated to more specific terms (21):
Ccl1 Ccl11 Ccl12 Ccl19 Ccl2 Ccl21a Ccl21b Ccl21c Ccl22 Ccl24 Ccl25 Ccl26 Ccl3 Ccl4 Ccl5 Ccl7 Ccl8 Ccr3 Cx3cl1 Lgals3 Scg2

GO term: eosinophil migration
The movement of an eosinophil within or between different tissues and organs of the body.
Identifier: GO:0072677
Parent terms: is a granulocyte migration
Child terms with annotated genes: eosinophil chemotaxis (21)
